Organism: Homo sapiens
Source: ChEA3 tissue library, colon
Content: genes co-expressed with the factor in samples of this tissue

Co-expressed genes (300):
IMP3, C15orf61, SNAPC5, CDC123, NCBP2AS2, TZMP1, BOLA2B, SHLD3, TMEM126A, PDCL, MDP1, ZDHHC4, ING2, THAP7, PRKRA, SMUG1, MED31, POLE4, C11orf52, HSD17B10, RP11-43F13.1, BCKDHA, ARV1, CLVS1, POLR2L,
PRRT3, DYNLT2B, MAIP1, RNF181, NDUFC1, MRPS18C, MED30, MRPS6, PDCD2L, LSM2, ANKRD39, TMA16, UQCR10, RPS15AP6, LRRC47, HINT2, CWC15, RWDD3, MESD, ACOX3, DPP3, RPP25, ATP6V1F, PRR34, CSTF1,
FBXL22, CLYBL, OCIAD2, ACTL10, ENHO, MRPL32, CNFN, SPSB1, ABCC6P1, GAPDHP2, ATP6V1G1, CKLF, EFNA4, PIP4P2, RCE1, HSPA14, DCTPP1, IFI27L2, COX16, SPDEF, NUDT8, KRT18P34, IL9R, SPTSSA, RP11-1021N1.1,
METTL25, CIB1, SPATC1L, DEDD, DHRS7B, CD58, SLC66A3, COX7A2, COX8A, TIMM10B, MED29, RNF121, SMIM11B, HGH1, NDUFB2, RPL36AL, PRMT7, TPM3P1, ESPNP, SMIM22, ATP5PO, IGHMBP2, GOT2, CREB3L4, NOG,
TCEA1, MED4, TMED9, IL31RA, SLC35E4, RRAS, RP11-111K18.1, FAM174C, CH17-270A2.2, WDR20, CNGA1, MYL12B, PSMG2, ZSWIM4, KRT84, PLA2G10, CTDSPL2, IER3IP1, C5orf15, RBM42, MKKS, ZNF596, OCEL1, CD320, RP11-599B13.6,
PMS2P7, KRT18P31, ZBTB49, TAF1B, MANBAL, PPIC, LRPAP1, BPGM, SIK3, GLRX3, TFF3, MED10, C19orf25, GEMIN7, ACBD3, LTC4S, TBL2, WDR48, TEFM, CRBN, AGK, UBA3, MAP10, IL32, NTRK1,
U2AF1, RP5-862P8.3, SHPK, ATP5MG, NALF1, FBXO21, CCDC34, RABAC1, C8orf88, LHPP, LEMD3, SENP8, GOLGA2P10, MGST2, ANXA2P1, PCMT1, BCL2L2-PABPN1, HEATR3, DHRSX, IGKV1-12, AC096664.1, NOXO1, BLVRB, IGFBP6, ABHD14A-ACY1,
PMS2P4, SDHAP1, RPL35, DEGS2, KRT8P43, CHMP2B, DNAJB6, ELOB, AGTRAP, NLE1, TMEM238L, VRK3, EPDR1, TUBAL3, C1QTNF12, PIGBOS1, FAAH, TMX2-CTNND1, ANAPC11, BLNK, TSLIG2, CTB-134H23.3, RAB19, XXBAC-BPG248L24.12, NDUFB4P1,
RP11-16L9.1, HMGN5, TMEM11, FDX1, MTCO1P15, SNRPF, TOR1A, NDRG2, KRT8P34, RPS15, HIC1, NTNG1, XYLB, HMGN3, RBM45, PDCD6, GAPDHP63, NOAZFP, CCDC107, INTS15, HSD17B1, KRT8P46, C1orf122, GSTP1, LRRC37A5P,
BSG, SFN, MRPL4, ABI3, SCAMP3, BSCL2, CTD-2006C1.13, AAMP, KLHL32, SNAP23P1, TMEM25, IGFALS, COA6, RWDD1, MRPL16, PSMB5, ATG5, RPL7P59, NRSN2, SCGB2A1, LYPD6B, BCL2L10, HSPE1, ZMAT5, SDR39U1,
RP5-878I13.1, RAB7B, XXBAC-BPG181M17.5, SLC52A3, SRPRA, KRTCAP2, UBXN8, ELMO3, COX17, TAF9, DLD, DHRS7, THAP3, RP11-128B16.5, ZNF420, TLDC2, DECR2, TMEM185A, RPS2P32, R3HCC1L, UBE2N, SPRYD7, GAPDHP40, FKBP7, AC108479.2,
DYNLT3, SPIN2B, SNAPIN, RP11-81A22.5, AP1M2, LGMN, ZNF343, EGLN1P1, DHX29, VPS37B, SUCLA2, GAPDHP58, IKBKB, FAM120AOS, SLC25A38, GTF2H1, AMMECR1L, COX7B, COMMD3-BMI1, CKMT2, ZXDA, MPC1, TMEM35B, FSTL4, ANXA2P2

Transcription factor: HOXA11 (homeobox A11)
